Organism: Mus musculus
Source: miEAA, miRTarBase mature

microRNAs (4):
- mmu-miR-3473c
- mmu-miR-211-5p
- mmu-miR-204-5p
- mmu-miR-3084-3p

microRNA set: Afmid
